ADAP2 (Homo sapiens): relations recorded in MSigDB transcription factor motif sets

ADAP2 has its expression controlled by JUN; PPARA [PMID 19710929]; SP1; STAT1.